Phenotype: Absence of secondary sex characteristics
Species: Homo sapiens
Database: Human Phenotype Ontology gene annotations
Description: No secondary sexual characteristics are present at puberty.
Identifier: HP:0008187
Synonyms: No secondary sexual characteristics at puberty
Parent terms: is a Puberty and gonadal disorders

Genes with this phenotype in their diseases (45):
- CHD7 (chromodomain helicase DNA binding protein 7): Normosmic congenital hypogonadotropic hypogonadism (ORPHA:432, very frequent)
- CYB5A (cytochrome b5 type A): 46,XY difference of sex development due to isolated 17,20-lyase deficiency (ORPHA:90796, very frequent)
- CYP11A1 (cytochrome P450 family 11 subfamily A member 1): Inherited isolated adrenal insufficiency due to partial CYP11A1 deficiency (ORPHA:289548, very frequent); 46,XY difference of sex development-adrenal insufficiency due to CYP11A1 deficiency (ORPHA:168558, very frequent)
- CYP17A1 (cytochrome P450 family 17 subfamily A member 1): 46,XY difference of sex development due to isolated 17,20-lyase deficiency (ORPHA:90796, very frequent); Congenital adrenal hyperplasia due to 17-alpha-hydroxylase deficiency (ORPHA:90793, frequent)
- DHX37 (DEAH-box helicase 37): 46,XY partial gonadal dysgenesis (ORPHA:251510, occasional)
- DUSP6 (dual specificity phosphatase 6): Normosmic congenital hypogonadotropic hypogonadism (ORPHA:432, very frequent)
- EMX2 (empty spiracles homeobox 2): Normosmic congenital hypogonadotropic hypogonadism (ORPHA:432, very frequent)
- ESR1 (estrogen receptor 1): Estrogen resistance syndrome (ORPHA:785, very frequent)
- FGF17 (fibroblast growth factor 17): Normosmic congenital hypogonadotropic hypogonadism (ORPHA:432, very frequent)
- FGF8 (fibroblast growth factor 8): Normosmic congenital hypogonadotropic hypogonadism (ORPHA:432, very frequent)
- FGFR1 (fibroblast growth factor receptor 1): Normosmic congenital hypogonadotropic hypogonadism (ORPHA:432, very frequent)
- FOXA2 (forkhead box A2): Combined pituitary hormone deficiencies, genetic forms (ORPHA:95494, occasional)
- GATA4 (GATA binding protein 4): 46,XY partial gonadal dysgenesis (ORPHA:251510, occasional)
- GLI2 (GLI family zinc finger 2): Combined pituitary hormone deficiencies, genetic forms (ORPHA:95494, occasional)
- GNRH1 (gonadotropin releasing hormone 1): Normosmic congenital hypogonadotropic hypogonadism (ORPHA:432, very frequent)
- GNRHR (gonadotropin releasing hormone receptor): Normosmic congenital hypogonadotropic hypogonadism (ORPHA:432, very frequent)
- HESX1 (HESX homeobox 1): Combined pituitary hormone deficiencies, genetic forms (ORPHA:95494, occasional)
- HS6ST1 (heparan sulfate 6-O-sulfotransferase 1): Normosmic congenital hypogonadotropic hypogonadism (ORPHA:432, very frequent)
- KISS1 (KiSS-1 metastasis suppressor): Normosmic congenital hypogonadotropic hypogonadism (ORPHA:432, very frequent)
- KISS1R (KISS1 receptor): Normosmic congenital hypogonadotropic hypogonadism (ORPHA:432, very frequent)
- LEP (leptin): Obesity due to congenital leptin deficiency (ORPHA:66628, very frequent)
- LEPR (leptin receptor): Obesity due to leptin receptor gene deficiency (ORPHA:179494, very frequent)
- LHX4 (LIM homeobox 4): Combined pituitary hormone deficiencies, genetic forms (ORPHA:95494, occasional)
- MAP3K1 (mitogen-activated protein kinase kinase kinase 1): 46,XY partial gonadal dysgenesis (ORPHA:251510, occasional)
- NHLH2 (nescient helix-loop-helix 2): Normosmic congenital hypogonadotropic hypogonadism (ORPHA:432, very frequent)
- NR0B1 (nuclear receptor subfamily 0 group B member 1): 46,XY partial gonadal dysgenesis (ORPHA:251510, occasional)
- NR5A1 (nuclear receptor subfamily 5 group A member 1): 46,XY partial gonadal dysgenesis (ORPHA:251510, occasional)
- NSMF (NMDA receptor synaptonuclear signaling and neuronal migration factor): Normosmic congenital hypogonadotropic hypogonadism (ORPHA:432, very frequent)
- OTX2 (orthodenticle homeobox 2): Combined pituitary hormone deficiencies, genetic forms (ORPHA:95494, occasional)
- POLA1 (DNA polymerase alpha 1, catalytic subunit): X-linked intellectual disability, Van Esch type (ORPHA:163976, very frequent)
- POU1F1 (POU class 1 homeobox 1): Combined pituitary hormone deficiencies, genetic forms (ORPHA:95494, occasional)
- PROK2 (prokineticin 2): Normosmic congenital hypogonadotropic hypogonadism (ORPHA:432, very frequent)
- PROKR2 (prokineticin receptor 2): Normosmic congenital hypogonadotropic hypogonadism (ORPHA:432, very frequent)
- PROP1 (PROP paired-like homeobox 1): Combined pituitary hormone deficiencies, genetic forms (ORPHA:95494, occasional); Non-acquired panhypopituitarism (ORPHA:90695, occasional)
- SOX3 (SRY-box transcription factor 3): Non-acquired panhypopituitarism (ORPHA:90695, occasional)
- SOX9 (SRY-box transcription factor 9): 46,XY partial gonadal dysgenesis (ORPHA:251510, occasional)
- SPRY4 (sprouty RTK signaling antagonist 4): Normosmic congenital hypogonadotropic hypogonadism (ORPHA:432, very frequent)
- SRY (sex determining region Y): 46,XY partial gonadal dysgenesis (ORPHA:251510, occasional); 46,XY sex reversal 1 (OMIM:400044)
- TAC3 (tachykinin precursor 3): Normosmic congenital hypogonadotropic hypogonadism (ORPHA:432, very frequent)
- TACR3 (tachykinin receptor 3): Normosmic congenital hypogonadotropic hypogonadism (ORPHA:432, very frequent)
- VAMP7 (vesicle associated membrane protein 7): 46,XY partial gonadal dysgenesis (ORPHA:251510, occasional)
- WDR11 (WD repeat domain 11): Normosmic congenital hypogonadotropic hypogonadism (ORPHA:432, very frequent)
- WT1 (WT1 transcription factor): 46,XY partial gonadal dysgenesis (ORPHA:251510, occasional)
- WWOX (WW domain containing oxidoreductase): 46,XY partial gonadal dysgenesis (ORPHA:251510, occasional)
- ZFPM2 (zinc finger protein, FOG family member 2): 46,XY partial gonadal dysgenesis (ORPHA:251510, occasional)
